senescence
Homo sapiens, Harmonizome dataset GeneRIF Biological Term Annotations

Set type: biological term
Association: gene-biological term associations from literature-supported statements describing functions of genes
Measurement: association by literature curation

Genes (452):
SRF, SPRY1, ARF1, RASEF, RAN, NR1H2, GLB1, NPM1, KIT, PML, CDH1, ENG, FOXA3, TADA3, ING1, IGFBP7, HOPX, MAPK1, ICAM1, KNDC1, CCNB1, TP73, TGFB1I1, HAVCR2, RHOA,
AGR2, MIR217, SLC13A3, ESR2, BCL6, FGF23, ELAVL1, RBL1, SUMO3, ATF2, MSN, DNAJC2, E2F1, CRTC2, NEK4, MAP3K1, H2AX, SELENON, PNPT1, IL11, MIR10B, RTN4, PCNA, MIR141, GNL3,
MIR378A, E2F7, CAV1, FGFR2, GNAO1, HAS2, RBM38, IRF3, EIF5A, SMURF2, MIF, MIR193B, CBS, EREG, GJA1, DUSP6, MTDH, TERF2, PPARG, NOX4, PBRM1, TSC22D1, MIR34C, KNG1, MMP1,
ASS1, PEA15, HMOX1, SMARCB1, ARHGAP18, SUV39H1, IGF1R, EWSR1, HRAS, UHRF1, DUSP3, PLAUR, MCRS1, RBX1, MIR191, SUMO2, YBX1, H2AZ1, LMNA, CIP2A, KCNJ12, HSF1, WT1, MCM3AP, ING2,
CPEB1, HNRNPA1, CHD5, MIR34B, IDH1, TP63, KIF2C, TWIST1, TAGLN, SATB1, CAVIN1, MEOX2, IL6, BUB1B, LGALS9, TERT, BACH1, A2M, RNF114, CHEK1, AGT, RPL5, PRKCI, KIR2DL4, ACLY,
JDP2, MIR30A, ZMAT3, CYP3A4, RSL1D1, SLC16A7, MYBL2, TNFSF13, BMI1, SUPT5H, E2F3, CDK6, CBX4, NOTCH3, SIRT1, CNOT6, CDK5, MIR21, IRS1, ABL1, KDM2B, CHEK2, MIR125B1, MIR449A, AGER,
S100A6, MYC, WRN, SUPT4H1, MIR520C, TNF, NFE2L2, MIR299, MAP2K6, PPP1R13B, TXNIP, APEX1, MAP2K4, PEBP1, DGCR8, SUN1, PPARD, HBP1, AGTR1, ID1, PIAS4, CDKN2A, CENPA, STAT3, MAPKAPK5,
CDKN2D, CNOT6L, CHUK, TOP1, LMNB1, ABCA1, STAT6, ATF7IP, SREBF1, ANXA5, CTNNAL1, HSPB1, PRKDC, CDKN2C, MAD2L1BP, BUB1, PTTG1, PRG2, PSMB5, RAF1, SELENOH, RRM2, RRM1, TGFB1, RXRB,
SPART, CD44, MMP7, GUCY2C, BCL2, CDKN1B, GAPDH, RBBP8, ROMO1, TFAP4, ATM, MAPK13, NEK6, EIF4G2, NCAM1, NACC1, PGD, RASSF1, TBX3, MAML1, CXCL8, CEBPG, IFNG, CEBPB, EZH2,
PATZ1, SP1, SIRT6, TSLP, KL, PIN1, IL15, ABI3BP, KDM6B, MAP2K3, POU4F1, LIN9, SOD2, SIRT3, MKNK1, HIF1A, RB1, RAC1, BIRC5, MIR17, AGO2, ERRFI1, PCGF2, ZNF148, EHF,
CKB, MAPK14, SIRT7, RNASET2, MARCHF5, SRSF1, ID4, ATF3, JAK2, ZBTB7A, MIRLET7A1, WWP1, RRM2B, HBEGF, PABPN1, RBP2, DNMT3A, RUNX1, AIM2, FIS1, SKIL, NOS3, EGFR, ERBB2, MIR22,
OPA1, BTG3, PSEN1, MIR199A2, PPM1B, TRA, TYMS, PTGS2, PLK1, MECP2, SORBS2, ERGIC2, FOXO4, PRKCD, GSK3B, PRL, SFRP1, IGF1, HELLS, RELA, CTSZ, MORC3, PLD2, CALCA, MAPK12,
POU2F1, IGFBP3, TOPBP1, AURKB, G6PD, CLU, MFN1, MCM2, ADA, EEF1B2, IL12B, ELN, CDK4, MIR205, CDKN2AIP, PARP1, YPEL3, MIR29A, GNG11, DNM1L, FGF2, MAPK8, CDKN2B, PPM1D, KRAS,
PHB1, FANCD2, SQSTM1, NDRG1, DKC1, MTOR, FOXM1, POT1, TCF3, EEF1A1, ANK2, FOXO1, FMR1, PIK3CA, EGLN1, CARM1, WNT5A, IRF5, PGR, PAX3, CSNK2A1, IGFBP5, AIMP2, TXN, TGFB2,
UBE3A, FOXO3, KAT5, PLA2R1, TLR3, ZMPSTE24, TACC3, SOX5, VEGFA, PTEN, ITGB4, STAT1, CRTC1, SNAI1, BRCA1, B3GAT1, YY1, AR, NFKB1, HSPA1A, LAMA5, RUNX1T1, FOXA1, NAMPT, HDAC1,
ALK, SMARCA4, LOX, ACKR1, STAT5A, BMP4, CXCR2, HJURP, HYOU1, CDKN1A, PDGFB, GPI, GLI2, SHH, MIR146A, MDM2, PRKD1, CCND1, HEPACAM, BRAF, GADD45G, MIR320C1, DKK1, PSMD14, SMARCA2,
MIR34A, HSPA9, MIR199A1, CDK2, NINJ1, MIR23A, MAD2L1, ATR, REL, DPY30, RBL2, EP400, MXD1, SRSF3, PIM1, NTN4, POSTN, SHC1, TBX2, DUSP4, KRT5, TP53, AKT1, IL4, MCL1,
RPS6KA6, MIR101-1, PRKAA1, TNS1, ARPC1B, IFI16, RECQL4, RIT1, WNT16, MIR101-2, KCNH2, SENP1, PRKAA2, FOXA2, CTSD, BCL2L1, LDLRAP1, DEK, DAXX, NBN, TWIST2, ZMYND11, IRF7, MIR203A, BRD7,
IL21, RARB
